GO term: embryonic cleavage
Species: Danio rerio
Database: Gene Ontology annotations
Description: The first few specialized divisions of an activated animal egg.
Identifier: GO:0040016
Parent terms: is a cell division; part of embryo development
Aspect: biological process
Evidence codes: IDA direct assay; IMP mutant phenotype

Genes annotated directly (5):
- cdh1 (cadherin 1, type 1, E-cadherin (epithelial)): involved in, IMP PMID:15162505
- kif23 (kinesin family member 23): acts upstream of or within, IMP PMID:11842131
- kl (klotho): acts upstream of or within, IMP PMID:32899868
- mapk14a (mitogen-activated protein kinase 14a): involved in, IDA PMID:10995439
- sass6 (SAS-6 centriolar assembly protein): acts upstream of or within, IMP PMID:17950723
